Phenotype: normal transcription during cellular response to iron
Species: Schizosaccharomyces pombe
Database: PomBase single-locus phenotype annotations
Description: A cellular process phenotype observed in the vegetative growth phase of the life cycle in which transcription occurs to a normal (i.e. indistinguishable from wild type) extent during a cellular response to iron ions. All genes, or a specific subset of genes, may be measured.
Identifier: FYPO:0001857
Synonyms: normal transcription during cellular response to iron during vegetative growth; normal transcription during cellular response to iron ion; normal transcription during cellular response to iron ions
Parent terms: is a normal transcription during vegetative growth

Genes whose perturbation gives this phenotype (3):
- frp1 (Fe(3+)-chelate reductase Frp1): frp1(-19--138) (partial_nucleotide_deletion, Not assayed or wild type, reporter gene assay) PMID:8321236; frp1(-115--138) (partial_nucleotide_deletion, Not assayed or wild type, reporter gene assay) PMID:8321236; frp1(-43--138) (partial_nucleotide_deletion, Not assayed or wild type, reporter gene assay) PMID:8321236
- tup11 (transcriptional corepressor Tup11): tup11delta (deletion, reporter gene assay) PMID:20200159
- tup12 (transcriptional corepressor Tup12): tup12delta (deletion, reporter gene assay) PMID:20200159
